Transcription factor: Bach2 (BTB and CNC homology, basic leucine zipper transcription factor 2) (part 1 of 3)
Species: Mus musculus
Database: TFLink, small- and large-scale evidence

Targets (8861):
Chst12, Mink1, Ccz1, Pcbp1, Ift52, Nop58, Pros1, A730061H03Rik, Pgd, Cpne1, Prkcz, Gnl2, Rfc1, Znrf1, Prkcb, Fam8a1, Vps4b, Rfk, Luc7l, Eef2, Papola, Crisp3, Cenpe, Actl6a, Kcng1,
Tmem87b, Il2rb, Coq2, Ppl, Syt14, Tsc22d1, Mpz, 4933406P04Rik, Pdcd2l, Katnip, Agk, Fbxo7, Lgals3bp, Braf, Zmynd19, Ttc41, Akt2, Ppp3r2, Eif3i, Yipf6, Galnt3, Oasl1, Hacd3, Tbc1d25, Oga,
Rpl35a, Dyrk3, Mgll, Tmem260, Slc46a3, Tle3, Hyi, Pacs1, Nek11, Slc39a4, Taf9, Rpl22l1, Tap2, Ppme1, Fxyd4, Gm5113, Hoxa9, Itgb4, Cyth1, Rasl2-9, Rnf135, Mrm3, Isg20, Zfp58, Ube2z,
Nudt19, Cd69, Shisa3, Ubqln2, Lrrc57, Ubr1, Psmc6, Minpp1, Taf5, Ttc28, Dot1l, Rap2a, Spint1, Dhx35, Tle4, Vav1, Pcnx3, Prdm16, Rgs2, Mfap3l, Gnaq, Vma21, Tmem80, Chchd6, Dusp6,
Slc47a2, Cds2, Nhej1, Ttll11, Gabpa, Ago2, Abhd14b, Qki, Drc7, Fgd4, Arhgef37, Zbtb40, Scaf11, Akirin1, Txndc12, Trav10d, Tmem41a, Wrnip1, Chek1, Patj, Adamts9, Rrp15, 2410002F23Rik, Kcnip3, Kdm2b,
Zbtb7a, Ssbp4, Arid3b, Pacsin2, Slc25a53, Abhd18, Ipo4, Ric8a, Polr3gl, Slc9a8, Bahcc1, H2ac11, Senp5, Fam90a1b, Cfap36, Tmem98, Smg7, Wdr54, D17H6S53E, Jarid2, Mrpl49, Hexd, Rnase4, Lyar, Cpsf2,
Slc35b1, Pla2g6, Ica1l, Tcf24, Dus1l, Grk2, Mrpl48, Bltp1, Nop53, Bsn, Btf3, Hira, Vps54, Dnase1l3, Gm28036, Cep97, Pskh1, Rrm2, Bdp1, Asph, Gab2, Nr2c1, Maea, Coa4, Trit1,
Heca, Zfp280c, Ncln, P2ry10b, Hint2, Trim5, Ppwd1, Zfp597, Eif5, Fbxl17, Creb1, Adar, Tal1, Tuba1c, Slco2a1, Impdh1, Srek1ip1, Mob3c, Qng1, Lmnb1, Ak6, Igf2r, Smim30, Rtl9, Igsf9,
Suv39h1, Kidins220, Celf6, Mob4, Mtus2, Ints2, Rmi2, Irgm2, Engase, Tmem154, Slc30a6, Fasn, Plekho1, Chst11, Armc9, Lnpep, Faf2, Gm21981, Nceh1, Gtf3c4, Golga3, Pf4, Pip4p1, Pim3, Cdkn1a,
Zfp91, Sephs1, Il1rap, Tmem158, Kdelr2, Tnfrsf13c, Slc25a39, P2ry6, Acp1, Mzt1, Slco2b1, Morf4l2, Crtac1, Usp54, Cfap184, Dnah7c, Cdk7, Wdr26, Fosl1, Rap1gds1, Spast, Mrps11, Anxa1, Gusb, Rpf1,
Kdm5b, Setdb2, Cdyl, Kctd18, Mettl13, Gtf3c1, Cog1, Wbp4, Klf7, Maip1, Enoph1, Hlf, Jpt1, Lyrm9, Stx11, Klf16, Lamc1, Csnk1a1, Ebag9, Tmem54, Calb1, Zfp422, Pitpnm3, Cpne9, Cmya5,
Pcmtd1, Exoc5, Armc10, Stc2, Pacs2, Nfx1, Plekhh2, Lrch4, Cfap58, Nifk, Uqcrq, Hyls1, Hint1, Dnpep, Notch3, Pus10, Nme1, Krtcap3, Capn3, Tle2, Fancm, Akap5, Hace1, Mia3, Psd4,
Utp4, Nelfb, Nsrp1, Zng1, Acaa1a, Myzap, Rwdd2b, Vps29, Fam78a, Zfp7, Pax2, Sntb2, Gmfg, Bcl7a, Morc2a, Zfp746, Mtmr7, Emg1, Pank2, Cdkn2c, Efcab14, Tent4b, Zbtb41, Zfp329, Tcf19,
Afap1, Lrrfip1, Zfp566, Lbh, Rad51c, Igf2bp2, Snapc5, Actl6b, Rab1a, Wnt1, Spdya, Oxsm, Srrd, Rbm4b, Morn5, Apoo, Rad23b, Eif5a, Btbd2, St6galnac3, Slc25a27, Kcnh6, Rnf144a, 2310061I04Rik, Nek1,
Crisp1, Tuba1b, Cnnm4, Cttn, Smim14, Lpxn, Atg2b, Asb3, Mrps21, Sirt7, Oaz1, Txlnb, Xrn2, Cby1, Liat1, Fam184a, 6430548M08Rik, Ccr7, Ifrd1, Abcb8, Il17rb, Fcgr2b, AA474408, Armc6, Atp8a1,
Dcun1d3, Idh1, Satb1, Trp53, Rab8a, Hap1, Oma1, Dbf4, Apbb2, Pcca, Psmb3, Reep6, Socs3, Scrn3, Gpr146, Dazap1, Ppp1r15a, Nsd3, Rasgrp4, Cct6b, Adam15, B3galt2, Zfp637, Sms, Naa20,
Prrg4, Ifih1, Epo, Atxn2l, Wdr43, Dctn1, Psmg1, Kdm4d, Aldoc, Scimp, Clgn, Ano7, Phf3, Derl2, Antxr2, Hemk1, Smurf2, Stk26, Rtn1, Kansl3, Onecut3, Mtr, Ddx31, Hnrnph1, Cd300lf,
Vac14, Supt4a, Taf7l2, Naa35, Hbs1l, Slc38a2, Zmynd15, Fto, Ska3, Disp3, Cdc42ep3, Rnf121, Myo1e, Slc35a5, Ppp1r21, Prr36, Il1r2, Atp1b3, Cul7, Filip1l, Carmil1, Hcfc2, Lhfpl3, Zfp36, Aimp1,
Ptgis, Itga2b, Brd9, Kif21b, Bcan, Kif3c, Rad51d, Myl12a, Srpra, Slc41a1, Derpc, Brd3, Rsrc1, Atad3a, Cdc16, Mboat7, Ints12, Seh1l, Vps8, Cenpi, Tox, Phospho1, Zfp341, Zfp467, Mast2,
Cptp, Kremen1, Recql5, Tpr, Ccar2, Znrf3, Pals1, Med26, Gpatch4, Cep57l1, Hipk1, Babam2, Fig4, Smpd5, Znhit6, Ablim2, Rab2b, Tmem131l, Tbrg4, Alkbh3, Sgk3, Dnaja4, Siah1b, Pdk2, Srf,
Gm3336, Maco1, Gtf3c3, Cab39l, Eef1g, Manba, Mrap2, Slc25a11, Ppp1r11, Commd1b, Sclt1, Supt16, Ankrd63, Mageb3, Metrnl, Gapvd1, Napg, Ube2j2, Ccdc138, Mrpl12, Cdr1, Mettl25b, Sdhaf4, Aen, Gpx1,
Asns, Hopx, Tlcd1, Maged1, Dtnb, Apex1, Ercc6l2, Dagla, Nudt3, Kcnt1, Dpm1, Wdsub1, Tfb2m, Slc12a6, Camta1, St3gal5, Slc39a11, Mfsd6, Serinc1, Ift38, Itfg1, Otop2, Srebf1, Olr1, Rnls,
Pigp, Dusp15, Nagpa, Slx4, Pbld1, Abhd3, Phkg2, Iqce, Fosb, Nmbr, Atp5f1e, Pole, Dolk, Pcyox1, Enho, Gm9958, Mrm1, Rwdd3, Reep3, Rfng, Exosc2, Sipa1, Psmd13, Zfp60, Tnip3,
Arc, Kcnb1, Cox17, Abcf1, Setd1a, Zbtb46, Shisa7, Zbtb47, Shroom1, Ccl9, Ntn3, Man1a, Uqcc5, Pbx2, Fam171b, Tiparp, Vrk1, Pygo1, Aldh2, Flna, Tmem14a, Pold1, Uri1, Zdhhc12, Parpbp,
Vim, Plekha4, Dnajc5, Polr3h, Bcorl1, Cmc4, Yif1b, Coro2a, Gm10447, Scamp2, Yipf2, Whrn, Ssc4d, Prkar2a, Irf9, Capn2, Rdh13, Zbtb9, 8030441M13Rik, Zhx2, Tmem209, Atat1, Plxnd1, Vps36, Tmem266,
Gns, Polr1h, Tnrc6a, Sumo3, Cdk6, Srd5a1, Apoe, Cdk11b, Oxct1, Umps, Slc9a3, Slc18b1, Wdr36, Chd1, Olfml2a, Zyx, Ankrd40, Atp13a2, Nol7, Sbno1, Wdr41, Adcy3, Cfap20dc, Mall, Arap1,
Mllt10, Stau1, Ctsc, Tmem183a, Rnf170, Cenpp, Lat, Map4k1, Rab4a, Tpm1, B3gat3, Mtnd3, H2ac21, Inhbc, Zmpste24, Klc1, Plekha2, Stt3a, Alcam, C2cd3, Ormdl1, Tmem198, Itpr2, Nfatc3, Hspb3,
Arap2, Exo1, Sdc4, Tbkbp1, Phlpp1, Mpc2, Prkg1, Dok4, Sptlc1, Ybx3, Prom2, Gstm1, Sos2, Mad1l1, Zcchc4, H4c1, Fam187b, Sgms2, Cldnd1, Cacybp, Nicol1, Incenp, Gstp1, B3galt6, Micu1,
Gcn1, Pkm, Mphosph9, Nlrc3, Abt1, Dhx30, Rab32, Pde4c, Slc39a13, Klc3, Dnajc1, Nedd9, Otud4, Aicda, Nyap1, 4931422A03Rik, Septin9, Rcbtb1, Ppp1ca, Slc38a1, Eif3g, Cenpo, Nubp1, Rab39a, Cped1,
Gm28047, Adam18, Rad52, Opa3, Gtf3c5, Gltp, Ss18l2, 4933430I17Rik, Abhd10, Cox7a2, Sack1g, Spo11, Plekhg2, Zmat1, Pja1, Thumpd3, Ggps1, Large1, Impdh2, Trp53i13, Sim1, Usp12, Gsap, Dgkg, Cops9,
Cul4b, Rpl13, Synj1, Gpd1l, Niban2, Gm21738, Aldh4a1, Tpp2, Sema4d, Sh3rf3, Adora2b, Bad, Wwox, Max, Dhrs7b, Zfr2, Srrm3, Fam220a, Naa25, Ndufb9, B430305J03Rik, Togaram2, Rnf7, D430019H16Rik, Ppp5c,
Slc6a15, Dusp9, Tnik, Slc66a3, Asrgl1, Irak3, Pygb, Timm10b, Il6ra, Kifbp, Prrc1, Tars2, Rnf185, Noxo1, Rnf14, Kbtbd2, Lrrc28, Ampd2, Zfp90, Ptpa, Ubl7, Erbb4, Ptpn6, Brd10, Ctbs,
Ccdc12, Sct, Ovol1, 1700064H15Rik, Dock2, Azin1, Foxp4, Spryd7, Kazald1, Cacnb2, Tm7sf3, Diablo, Pgam5, Shb, H2-DMb2, Tra2b, Ccdc88b, Faf1, Batf3, Frs2, Aldh16a1, Gse1, Mettl6, Pgls, Evi5,
H2ac13, Rnf139, Sub1, Rasal2, Als2cl, H60b, Klhl35, Xbp1, Slc22a15, Golga4, Ykt6, Fam43a, Nr2c2, Tmem201, Arf4, Nptx2, Nsmce3, Proser1, Aldh6a1, Serp2, Hoxa3, Ankrd9, Banf1, Gm42878, Kdm5a,
Ero1a, Cep55, Sass6, Sf3a2, Cltc, Ocrl, Dusp2, H3c2, Plk3, Agpat2, Cyp2r1, Klrd1, Prr3, Orc3, Chtf8, Trmt1, Yipf5, Snrpd2, Spata2l, Eny2, Chchd7, Ciapin1, Klhl11, Lifr, Btbd7,
Alpl, Cfap20, Ache, Pxmp2, Tsacc, Wdr37, Ell, Ywhah, Rhd, Smarcd1, Ssna1, Zfp213, Zfp605, Cox6a1, Pgf, Frg2f1, Lst1, Pcmt1, Sec61a2, Eif1ax, Ss18l1, Cep126, Ctla2b, Ogdhl, Drc8,
Nelfcd, Gm10778, Clk3, Zkscan6, Ptges, Vwa3b, Rce1, Rrm1, Rusc2, Tcaim, Cnot11, Atl2, Ccdc61, Cnnm3, Uqcrc2, Ppp1r36, Nfkbil1, Rida, Gbp9, Vps35, Copb1, Trappc2b, Glra1, Asah1, Adtrp,
Ascl4, Tnfrsf25, Gsr, Topaz1, Flywch1, Ano6, Iscu, Gdi1, Rab21, Zfp9, Cdan1, Metap1, Rmnd1, Edrf1, Mix23, Erh, Map2k6, Atg4d, Gnpda2, Xpo1, Catsper2, Inpp5e, Ampd3, Atp10a, Dcaf8,
Vhl, Gps2, Shroom3, Akr1b1, Atp8b5, Drg1, Hs2st1, Kifc1, Atg10, Zbtb24, Slmap, Dnph1, Usp21, Cnih2, Slc31a1, Pacsin3, Rtcb, Ssbp2, Kif5c, Cap2, Gfra3, Spata6, Exoc2, Zdhhc21, Mtmr14,
Bmpr2, P4hb, Hexa, Plcb3, Vars2, Ndufs6, Dcaf12, Rab2a, Pds5b, Pms2, Rere, Pyroxd1, Mplkip, Stk40, Ubald1, Scpep1, Klhl22, Mta2, Cox15, Btbd10, H2-Ob, Anxa2, Gm28051, Cnot8, Ndufaf8,
Adsl, Lactb2, Rasa1, Dap3, Ccdc85c, Ccnl1, Neu2, Glt28d2, Nfic, Naa10, Mterf4, Msto1, Ecm1, Immt, St6galnac2, Tagln2, Wasf2, Cda, Slc6a21, Padi2, Zfp639, Aebp2, Ppp1r7, Cbl, Slc30a1,
Itpripl2, Ltbp1, Ndufb3, Gramd1b, Fads2, Actr3, Imp4, Rbis, Sema3d, Stard5, Lrrc61, Inhca, Glce, Arhgap25, Kpna2, Ttc4, Sumf1, Tlcd2, Tysnd1, Rabgef1, Bmal2, Smad2, Cant1, Map6, Ctns,
Zfp612, Map2k7, Ints11, Lyzl4, S100pbp, Rnf220, St14, Ddx46, Upf1, Mars1, Glipr1, Tomm22, Nptxr, Nrep, Crb2, Cdc7, Ftdc1, Papss1, Zfp790, Crocc, Wdr6, Zmym4, Zfp513, Jchain, Gnat2,
Mroh8, Ahsa2, Dmxl2, Ndufab1, Fstl3, Ndrg3, Ramp2, Wdfy3, Mitf, Atp5f1a, Pitrm1, Kcnq3, Mier2, Rfwd3, Unc13b, Mib2, Ralgps1, Pkn3, Dusp1, Eid2, Trim80, Alkbh4, Tmtc1, Atp5mj, Psmd5,
Pacrg, Gpr183, Prcc, Baiap2, Siva1, Pafah1b1, Tln1, Pex10, Ifrd2, Ddx1, Spry2, Stag1, Trpm7, Dvl2, Sgsm2, Nedd8, Slc9a7, H2ac18, Lrig2, Eif4g1, Deaf1, C730034F03Rik, Errfi1, Ehbp1, Kif2a,
Pik3ap1, Noc4l, Psmb8, Atp8b2, Gm5447, Cenpu, Lpin2, Zcchc8, Ube2n, Trip13, Pgghg, Clec2h, Slc25a45, Ttc8, Tm2d3, Hps5, Glrx2, Pde10a, Urb2, Fbxo33, Trim12a, Plekhh1, Mbd4, Psmc4, Bicd2,
Utp15, Acy1, Dhx16, Ttf2, Xpnpep1, Sf1, Lig4, Plch2, Carinh, Pigx, Blvra, Gmppb, Cops6, Dnmt3b, Spg7, Reps1, Endou, Manf, Tnfrsf9, Trmu, Ttpa, Slc7a7, Serinc5, Lilrb4b, Zfp109,
Ankrd33b, Artn, Cd244a, Crim1, Pfkfb2, Gpr155, Eml3, Mcl1, Lrsam1, Snx19, Bag2, Gcsh, Ahi1, Mzf1, Zfp119a, Ncoa5, Jkamp, Disp1, Mmgt1, Snai2, Larp4b, Zbtb37, Fbxl19, Fgfr1op2, Zc3h3,
Ptpn18, BC035044, Runx3, Rala, Gpr119, Mrpl1, Tollip, Zfp248, Mthfd2l, Galnt6, Armcx4, Clip1, Rpl35, Cpne7, Phrf1, Zfp825, Sncb, Lpar2, Spsb1, Prkd2, Hspg2, Dag1, Fam114a1, Rbl1, Gm5444,
Tapt1, Sdcbp2, Bod1l, 2310009B15Rik, Kctd7, Lima1, Slc34a2, Rgs7, Cep57, Agrn, Arl16, Tfap4, Atp5mc2, Pard3, Pm20d2, Mrpl33, Catspere2, Snx11, Srl, Cad, Galk1, Retreg2, Hdac11, Slc19a2, Carhsp1,
Spata6l, Ccdc157, Camk1d, Esyt1, Plod3, Paip2b, Cpeb3, Med13, Timcc, Rffl, E2f7, Gm29427, Cnot2, Tsen34, Tbk1, Rasl10a, Dnajc2, Gstt2, Garin3, Smu1, Nelfa, Trp53bp1, Ssr3, Fancc, Ptk2b,
Tox2, Zfp830, Acap3, Eefsec, Cenps, Syde2, Nrm, Pxk, Ipo13, Mrpl52, Rab27a, Tnf, Nme4, Luc7l3, Plcb1, Carmil3, Slc35a4, Atg16l2, Slc27a2, Jmjd7, Ntan1, Ndufb8, Lsg1, Sephs2, Kif9,
Ric1, Nhlrc3, Tgif2, Ppp1r2, Glrx, Rbm34, Trim62, St13, Utp14a, Ugp2, Polg, Nrdc, Fdxr, Enkd1, Poln, Il3ra, Plekhf1, Nsun4, Wee1, Slc22a23, Arfgef3, Slc9a1, Eef1akmt2, Slco5a1, Gm27029,
Zscan29, Actr1b, Dennd10, Exosc3, Mrpl28, St8sia6, Ly96, Rif1, Tmem14c, Sfr1, Nalf2, Nfam1, Tapbp, Nip7, Pfdn1, Fbxo24, Dna2, Mapre2, Reck, Taf13, Timmdc1, Polr1b, Cnot3, Ccdc71, Wnt11,
Apaf1, Ints8, Avpi1, Tmem126a, Adad2, Mocs2, Nop14, Ank, Galnt14, Xtbd1, Emc6, Selenok, Dstn, Trim68, 1810024B03Rik, Synpo2l, Wdr7, Sqor, Dlg3, Tcf4, Triqk, Ddost, Pdcd2, Arid4b, Coxfa4l3,
Limd2, Ddit4l, Wars1, Gm16181, Psmg2, Mrpl39, Ephb3, Zfp942, Zmym5, Vipr2, Orc6, Cdc123, Zfp608, Slc35e2, Csnk2a1, Rcor1, Lrrc59, Irf2bpl, 5730522E02Rik, Fancf, Zfp628, Hdhd2, Gm28557, Mlf2, Ung,
Arl4c, 4833439L19Rik, Zfand2b, Dnaaf5, Tab1, Rps23, Fgfbp3, Ankrd42, Psmb9, Tnfsf14, Gm20715, Zmynd8, Ift80, Hexim2, Nmd3, Ints14, Tmem39a, Zfp236, Ppp1r12a, Kcnj6, Bbx, Rpl11, Ftl1, Nipa2, Brwd1,
Ints13, Ttk, Rpp14, Nxpe3, Vps37d, Ifit1bl2, Adam8, Bclaf3, Rab1b, Ctcf, Hecw2, Nsmce2, Brix1, Prex2, Plxna3, Nfyb, Manbal, Gtpbp2, Wdr38, Ash2l, Tmie, Gpr176, Mlycd, Lrrc39, Mmadhc,
Ubald2, Med16, Gm9949, Prdm1, Trp73, Slpi, Nup205, Ndufa5, Sdf2, Fzd4, Ndel1, Aars2, Chmp2a, Slc68a2, Hsp90ab1, Sgsm3, P2ry1, Ccdc134, Slc25a29, Hsd17b4, Eif1ad, Ttc14, Trex1, Tbc1d15, Tmem140,
Patl1, Secisbp2, Anxa5, Zfp395, Ninj2, Kpna4, Gen1, Blcap, Misfa, Sar1b, Tmc6, Nup188, Anapc11, Vegfa, Treml2, Osbpl8, Atf6, Igf1r, Mlxipl, Eif3b, Cyrib, Fam133b, Sptbn4, Uspl1, Nkiras2,
Usp45, Enc1, Mief1, Arhgef40, Slc38a12, Tgs1, Abhd5, Cep192, L3hypdh, Ippk, Dlx2, Smim3, Vwa8, Iqcg, Morn3, Gbx2, T, Lpcat4, Ndufb4, Eme1, Shisa5, Adam1b, Crkl, Brat1, Grid2ip,
Col23a1, Map3k12, Hspd1, Morc3, Irag2, Gdf11, Rps19, Stxbp6, Itga4, Cwc22, Mif4gd, Or12j3, Pttg1ip, Anp32a, Mettl8, Slc25a5, Mmab, Zfp142, Lrrc41, Nog, Kcnc4, Psma7, Erc1, Actr2, Zfp948,
Erg28, Acin1, B4galt4, Rhbdd3, Sacm1l, Svil, Fbxo17, Cyb561d1, Ttll1, Zfp346, Raver1, Dda1, Adprm, Ap1g2, Ywhae, Itga8, Pms1, Usp39, Hspbp1, Nup133, Trav13d-4, Secisbp2l, Ndufaf1, Clba1, Zfp709,
Gnptg, Ak2, Trmt10a, Nob1, Atrx, Adgra3, Trim59, Rfc2, Paxbp1, Tns1, Tmem186, Gsn, Tpcn1, Dpysl3, Hes2, Has3, Mafa, Dpysl2, Grhpr, Pex7, Hspa4, Sp6, Ufsp1, Entr1, Herc3,
Slc16a10, Fgfr3, Ehd3, Man1c1, Ndufs4, Cbx7, Ufm1, Psme4, Pik3ip1, Ylpm1, Zc3h15, Tsen2, Nfrkb, Kcmf1, Erap1, Setd5, Setbp1, Rilp, Cdk2ap1, Fgl2, Sf3b1, Gbp5, F2r, Dnai1, Dgat2,
Bcl3, Gm10720, Bcl2l15, Spopl, Arhgef6, Fbxl2, Abce1, Hyal1, Galr2, Ipp, Scyl3, Plod1, Pdgfra, Map2k2, Kifc2, Exoc6, Dnm1, Per3, Acsl6, Pacc1, Ror2, Cd7, Cask, Rnf181, Dbnl,
Ift46, Pex11g, Dpf2, Rad21, Nkrf, Rnf122, Hmox1, Mus81, Zfp169, Ppp1r14b, Syt13, Nbeal2, Acvr1, Ppm1g, Brk1, Rogdi, H2-D1, Megf11, Id2, Ppp1r10, Scml2, Ccdc15, Zfp41, Aftph, Fiz1,
Isoc1, Ntf5, Prkag1, Dclre1b, Cpm, Ptp4a2, Gbp8, Gnas, Anks6, Abhd8, Klhdc8b, Def6, Pptc7, Kars1, Dennd11, Plpp6, Cdca7, Jam3, Ddx23, Polr2b, Snrnp200, Il6st, Tox4, Med11, Commd9,
Cand1, Cnih1, Cdh24, Atmin, Usp3, Chuk, Nmnat3, Ikzf3, Gins1, Man1b1, Ctxn2, Epm2aip1, L3mbtl3, Comtd1, Sfswap, Rab3d, Tspan13, Tmem147, Ndufa3, Ubl3, Mlh3, Mettl28, Gtf2f1, Thoc3, Actn2,
Coq5, Tbc1d22a, Pwwp2a, Zfp507, Cfap298, Rpl21, Kansl1, Ptpn23, Osbp2, Gng2, Lrrc42, Polr2c, Nup210, Nuggc, Unc93b1, Plod2, Riok3, Rbm27, Sir2l1, Slc4a2, Tll2, Dnali1, Tax1bp3, Pou5f1, Cage1,
Tmcc2, Ppp1r3c, Slc25a32, Zfc3h1, Gtf2b, Rheb, Col13a1, Adamts10, Trdmt1, Palb2, Ap1g1, Khk, Adrm1, Glipr2, Map1a, Smchd1, Dock4, Nop2, Sgta, Tmem184b, Parp3, Dpy19l3, Smc5, Gtf2a2, Myc,
Psmb4, Mfap1a, Il2ra, Avl9, Letmd1, Atp13a3, Zc3h8, Aig1, Nsmf, Ubiad1, Brap, Cdca4, Brinp2, Fuca2, Septin8, Myo7a, Mbd5, Pheta1, Man2c1, Larp4, H13, Fam168b, Rnmt, Amigo1, Stk4,
Egr2, Stard9, Nek2, Cdiptos, Klk8, Acvr2a, Gchfr, Psd3, Zfp865, Dhx32, Slc25a23, Capza1, Esrra, Vps37b, Tex2, Lzic, Bet1, Taf11, Ip6k2, Nr1h3, 2810408A11Rik, Gnal, Mob3b, Tmem220, Tmem218,
Arhgef11, Chd4, Slc9b2, Gtf2h4, Ddx19b, Atp8b4, Hmbox1, Akirin2, Bop1, Mettl1, Ppp1r15b, Nsun6, Tubg1, Zfp568, Heg1, Egln3, Specc1l, Pcif1, Med25, Alkbh5, Mrrf, Wtap, P2rx3, Cd47, Kiaa0100,
Rprd1b, Rps6ka4, Prelid1, Srp9, Rgs10, Zfp68, Prkdc, Tubb5, Sidt2, Pbrm1, Tjp2, Rad54l2, Dclk2, Itgav, Zfp541, Ripply3, Cic, Zfp715, Eya1, Gpat4, Cnot7, Ube2d3, Pxdc1, Myo5a, 2700049A03Rik,
Dmap1, Ggnbp2, Tbcb, Rab4b, Grik3, Tmem109, Rbm4, Rpl36a, Tyw5, Tmem25, Mmp14, Cnksr3, Prr5, Bend6, Mtch1, Usp27x, Ccnq, Flywch2, Atg14, Anapc2, Ripor1, Cyp1b1, Dcaf6, Abhd17c, Ss18,
Anapc7, Fam124b, Psip1, Fam162a, Gls2, Zbtb18, Rad23a, Stradb, Sytl1, Hmbs, Srsf3, Fam171a2, Cln5, Znrf2, Lpin3, Cnep1r1, Mapt, Depdc5, Macroh2a1, Abhd15, Alad, Srsf4, Txn2, Prorsd1, Synj2,
Nup93, Rcan3, Txndc9, Mndal, Eaf1, Ctbp1, Sh2d2a, Kcnab2, Slc6a17, Ppp2ca, Polr2j, Sdc1, Shld1, Gm21992, Rps6kc1, Tzmp1, Dbil5, Trim7, Vrk2, Eef1b2, Gpatch8, Uqcrfs1, Slc33a1, Mrto4, Ybx1,
Kbtbd6, Gls, Plcb4, Zrsr2, Stbd1, Rhog, Naxe, Sfxn2, Nif3l1, Btg3, Nanos1, Bphl, Hpgds, Trmt2a, Ppp1r35, Klra5, Sdhc, Slc9a2, Rnf7l, Nuak1, Zpbp2, Stk11ip, L3mbtl2, Xrcc6, Uckl1,
Rbm26, Tvp23b, Ndor1, Nisch, Nrg4, Ing3, Lax1, Palm, Cnot10, Sec11c, Ssr4, Itga9, Fam89a, Pnpla6, Resf1, Sh2b3, Rusf1, Gimap5, Tmem97, Cdca7l, Tmem192, Sdha, Pink1, Rictor, Ier5,
Rbm46, Prrx2, Vma22, Pim2, Ndufb10, Stoml1, Arl6ip4, Bud23, Gpr162, S100a3, Lmf1, Tmem120b, Hddc2, Fbxw17, Rnaseh2c, Psmc3, Tcte2, Noa1, Atp9b, Ctsl, Cnp, Stx12, Mrps30, Tcea2, Tsn,
Gnai3, Zfp180, Dync1h1, Ikzf4, Flcn, Ap1ar, Rhbdl3, Trmt61a, Mlx, Ppp1r16a, Yes1, Etnk1, Ufl1, Tars1, Osm, Tnpo3, Ube2d2a, Vangl2, Tram2, Trappc1, Pmpcb, Hnrnpf, Msn, Pla2g15, Ap5s1,
Csnk1g2, Tmem259, Snrnp35, Acvr1b, Ddx18, Acot7, Zkscan8, Trabd, Zbtb35, Mdh2, Gpr25, Pkd2l2, Negr1, Atp6v0d1, Hes1, Xxylt1, Epb41, Tcirg1, Plac1, Rps19bp1, Sema6a, Capns1, Ssb, Lrrc58, Senp1,
Serpinb9, Dgkd, Cav2, Trir, Dhrs4, Ocstamp, U2surp, Fst, Dnajc30, Usp30, P4ha2, Dnajc19, Slc41a2, Fscn3, Anxa6, Cdc42, Sox8, Il4ra, Rbm22, Atosb, Sapcd2, Thra, Ppil4, Aph1b, Zswim8,
Rcl1, Smagp, Pwp1, Iah1, Nipsnap2, Vars1, Gm12830, Inf2, Csf1, Ddx42, Rapsn, Ssbp1, Ticam1, Pars2, Cep76, Tk2, Rrp12, Efr3b, Trmt1l, Vgll2, Lasp1, Tmem38a, Fam163b, Panx1, Smc3,
Fut8, Fbxo27, Cwf19l2, Smim12, Clk2, Nudt8, Ppp3cc, Galr3, Pag1, Hnrnpab, Gtf3c6, Tmem230, Rdh5, Sptan1, Kctd6, Nln, Ier5l, Zmynd12, Tecpr1, Gabarapl1, Sapcd1, Sco2, Cdkn2a, Tubgcp3, Fam234a,
Scarb2, Pitpnm2, Ap3m1, Ghr, Esco1, Acp2, Trim36, Oxld1, Adamtsl5, Slc37a3, Aplp2, Lurap1, Lta4h, Dnaja1, Sipa1l3, Zswim1, Kcnj2, Tnfrsf19, Kat2a, Rusc1, Iba57, Acacb, Plekhh3, Abcc4, Gm28053,
Fam171a1, Morn1, Amd1, Ttl, Rin3, Mtrr, Csnk1d, Ice1, Aar2, AI854703, Nsun3, Mtmr9, Xrra1, Dll1, Ptpn1, Nolc1, Tsen15, Prkaa1, Ercc8, Pmaip1, Fbxl5, Rasl11b, Cenpw, Rnf34, Washc5,
Ccndbp1, Cox5b, Nfkbid, Cracr2a, Tbc1d32, Als2, Traf3ip3, Sdf4, Pde4d, Eapp, Art2b, Arid1b, Cacna2d2, Tbc1d16, Ilk, Ipo9, Tnpo2, Exoc6b, Ptov1, Zfp384, Tmem44, Gle1, Kif20b, Scamp5, Fundc1,
Nars2, Fbxl13, Ids, Mcc, Auh, Fam3c, Rybp, Tom1l2, Tnfaip2, Kif1c, Ttpal, Gm20458, Dcdc2a, Cadps2, Papolg, Lyrm2, Ctnna2, Psmc5, 4933424G06Rik, Coro2b, Vta1, Zzef1, Zcchc14, Pik3r5, Ubxn8,
Cd72, Ppp1r18, Rnf144b, Hmgb1, Slc5a11, Lrwd1, Rab3il1, Wdr83, Impa2, Wdr59, Lrrc8b, Ube2v2, Atp5f1d, Socs4, Tmem185b, Mrpl46, Idi2, Tmbim4, Zkscan3, Pcid2, Prr14, Slc16a11, Ovca2, Hnrnpm, Pan3,
P2rx1, Arl14ep, Ccng2, Gpr108, Ddit3, Dgat1, Cmtr1, Rab5if, Bbof1, Ptpru, Tspyl2, Cimap2, Cdk2ap2, Iqcc, Ly6e, Zgrf1, Agfg2, Rab35, Bsg, Snx13, Fchsd2, Ube2k, Psmd11, Trmt44, Ca7,
Cdc37l1, Slc22a12, Gm29609, Tnfaip3, Cd300lb, Arpc1b, Cep170, Ntaq1, Hmox2, Pam, Pbld2, Uba1, Il17rd, Pik3r4, Nr1h2, Psma6, Coq7, Riox2, Med19, Gpbp1, Dtd2, Fdx2, Zfp292, Ranbp17, Nup54,
Ahctf1, Ppp1cb, Gucy1b1, Slc25a30, Krcc1, Mri1, Sde2, Zfp46, Rtp4, Smim13, Vezt, Fkbp1a, Ppdpf, Mtfr2, Camk2b, Klhl12, Pde7a, Lrrc14, Shisa2, Rapgef3, Chchd2, Slc7a10, Gpatch1, Trim12c, Hps4,
Cmklr1, Dnajb2, Wdr90, Pdlim1, Rgsl1, Atp11c, Spata32, Bbs10, Ptrh2, Rasl12, Pkmyt1, Lypla1, Gprin2, Ranbp3, Ahnak, Lingo2, Cdk13, Gpr3, Xylt2, Padi4, Mrtfa, Clcn6, Slc25a28, Ism2, Cd46,
Tomm6, Gm10961, Hnrnpk, Fam76a, Thap7, Mex3c, Atp6v1g2, Il12rb2, Poglut3, Mdm2, Cpne5, Tnip2, Zkscan17, Tmem62, Zfp282, Ccdc62, Dock9, Pkd1, Mtln, Rex1bd, Sos1, Pdcd6ip, Orc1, Dennd4c, Wdr70,
Scml4, Snai1, Zap70, Desi2, Dynlt2b, Kptn, Npm1, Pdxp, Gin1, Mrps12, Nsun2, Usp25, Frmd8, Kat6b, Rbl2, Mogat1, Rab5c, Pecr, Yy2, Arrb1, Csmd2, Zeb2, Zfp949, Ube2i, Arid4a,
Spats2, Ccdc66, Ndfip1, Ube2s, Mcat, Cutc, Cnn2, Hormad1, Atp6v1d, Ncor2, Lrif1, Plaur, Pole4, Dcaf15, Dync1li2, Birc6, Fam221a, Zc3h12a, Nipal2, Rnf31, Mybl2, Gm28043, Camta2, Rad17, Pten,
Mrpl45, Ifi203, Nubp2, Bcap31, Dok2, Slc35g1, Map7, Mxd4, Cenpf, Abcb9, Apc, Nlrp1b, Slc2a6, B9d1, Pih1d2, Pkig, Cdk2, Adam19, Zrsr2-ps1, Ggnbp1, Cenpx, Zfp532, Ipo7, Ate1, Dpp9,
Gm10719, Med12, Mtf2, Tmx2, Dbndd2, Wdfy2, Diaph1, Mtfmt, Fam222b, Mcfd2, H2ac15, Irf2bp2, Crtc1, Tbc1d23, Tmem42, Fam107b, Zfp607b, Zfand5, Zmynd10, Rtbdn, Ksr1, Hnrnpr, Tlx2, Aldoa, Gipc2,
Hars1, Smdt1, Lars2, Ube2a, Psmd8, Slc2a9, Mnmip1, Zfp219, Pdcd4, Sppl2b, Phb2, Fbxo46, Uevld, Zfp689, Bzw2, Plagl2, Diaph2, Ndufa1, Ptger1, Utp14b, Cst7, Rims3, Lrrc8c, Klhl2, Mdga2,
Zfp444, Ddx11, Zfp82, Prpf19, Zfp426, Nfatc2ip, Fbxw8, Ankrd46, Hspa2, Tecpr2, Tspan14, Cntrob, Kmt5a, Pgrmc2, Rnf32, Bcdin3d, Kctd3, Tpbg, Katnal1, Cops8, Cyp11a1, Uaca, Zfp12, Nit2, Hoxc6,
Cdkn2d, Nhlrc1, Zc3h13, Fntb, Vps11, Nsg1, Bfsp2, Hsd17b10, Bank1, Ap4m1, Zfx, Pigo, Bhlhb9, Sbno2, Pitpnc1, Atxn1, Phxr2, Ankrd37, Dedd, Il18rap, Garre1, Srpk1, Tpmt, Usp40, Apbb1ip,
Elf1, Kpnb1, Calm1, Psen1, Nr6a1, Srebf2, Ogfr, Pdcd10, Pcsk4, Ranbp9, Prodh, Emc3, Coro1b, Mitd1, Rnaseh2a, Dync2i1, Ttc13, Tor3a, Tmem9b, Bub1, Zfp821, Wdr33, Rpl13a, Mrpl57, Naa40,
Pgm3, Ldlrad4, Plekhg5, Slc34a3, Surf1, Dgkq, Ctu2, Rhbdd2, Zhx3, Ipo8, Snu13, Sec31a, Zfp592, Crlf2, Gramd2b, Lemd2, Pqbp1, Shld2, Khdrbs1, Nfe2l3, Caprin2, Lsm8, Cnot4, Cnpy3, Fkbp4,
Syngr2, Cul5, Pole2, Kcnj8, Ubr5, Mboat2, Dmc1, Spred1, Cd274, Phf19, Rps6ka1, Tnfrsf13b, Aup1, Timm8b, Apeh, Vipas39, Arih2, Rpp21, Tm9sf3, Kansl2, N4bp2, Cdhr1, Sla, Igf2bp3, Mdp1,
Fhad1, Camk2d, Tm9sf2, Tnrc6c, Lrp12, Ctsd, Tmed2, Rasal3, Xpot, Skic8, Adgre5, Bcr, Cxcr4, Adck2, Luc7l2, Sgsh, Klhl26, Shkbp1, Mbtps2, Prpf40b, Lcp2, Git1, Ap4b1, Krt7, Ift70a2,
Cdk5, Snx14, Tspan4, Eif4a3, Tbc1d17, Noct, Afg1l, Mfge8, Scd2, Lag3, Ciao3, Vps26c, Mak16, Ncf4, Mfsd11, Ddx51, Atg13, Dynlt4, Snrpd1, Bhlhe41, Gm3625, Arl8b, Atp2b1, Fut7, Vdac3,
Lif, Cx3cr1, Psmg3, Atp6ap1, Fem1b, Inava, Stx6, Kif15, Lgr5, Traj37, Dstyk, Zfp143, Rap1a, Dyrk1a, Jade2, Txndc11, Nfu1, Zfp882, Galnt11, Gm13889, Rtl5, Srrm2, Tmem168, Cited2, Arfgef1,
Phf1, Crebzf, Tcp11l2, Tepsin, Zfp184, Htatsf1, Hoxa5, Rgs6, Fasl, Exoc7, Nutf2, Ube4b, Wdr47, Ggcx, Ccdc126, Brd4, Cdpf1, Mtres1, Arid3c, Borcs8, Wdr18, Eif2b2, Txnl1, Ncoa7, Pomt2,
2510039O18Rik, Arhgap17, Lztfl1, Psme1, Rab34, Ccdc18, Specc1, Med22, Psmb1, Niban1, Pcdh1, Tex22, Rbbp6, Amotl1, Col8a1, Rhoa, Kif3b, Srrt, Rbm25, Rhof, Sigmar1, Fech, Tesmin, Cbln3, Mpdu1,
Rpgrip1l, Anp32b, Prkag3, Hsf1, Vwa7, Renbp, Nol12, Tbca, Arl8a, Ddx20, Pax3, Metrn, Acsl3, Dctn3, Cr1l, Stau2, Ing5, Tmem178b, St3gal4, Slc16a6, Plekho2, Gatm, Dimt1, Pgap1, Ciart,
Acadsb, Cyp39a1, Kdm7a, Hdac7, Swi5, Thop1, Ski, Ticrr, Timm17b, Cbx8, Tsnax, Spmip2, St6galnac4, Tmem234, Cstb, Lcp1, Nectin2, Ggact, Dennd5b, Hhip, Fubp1, Oscar, Setd6, Msrb2, Timm13,
Ino80, Scarb1, Rgs9, Mcoln1, Hspbap1, Lpcat1, Ptprk, Psph, Ubqln1, Elf2, Zfp280d, Spcs1, Xpo7, Repin1, Igsf3, Sprn, Acad12, Ca2, Tm9sf1, Mrpl10, Yars1, Tatdn1, Fbxw2, Crk, Cyth3,
Zfp39, Vps35l, Lekr1, Trappc3, Hspb9, Cab39, Gm2a, Nipal4, H2ac25, Gm10549, Nek4, Rnf20, Nxph4, Atad5, Map2k3, Wdr31, Mast1, Psmd9, Itgb3bp, Tbc1d22b, Prpf39, Ik, Exosc9, Ahcyl2, Mks1,
Procr, Gm10941, Snx4, Tmem179b, Slc27a3, Ramp1, Kat6a, Apoh, Rars1, Ddrgk1, 1700001O22Rik, Ctnna3, Gimap9, Icosl, Gm14548, Smyd2, Tbc1d9b, Coa8, Xndc1, Gde1, Pfn4, Ssrp1, Tnfrsf26, Gpr85, Acbd3,
Gm10392, Dnai4, Samhd1, Zfp653, Yme1l1, Osbpl6, Ptcd3, Nnat, Hist1h2ap, Serpini1, Zfp704, Pank3, Ikbkg, Zscan12, Plekhg3, Sc5d, Ccnb2, Fhl2, Bmp2k, Bclaf1, Stx18, Ap4e1, Asxl2, Mettl14, Slc35d2,
Aarsd1, Prpf40a, Ptprs, Tomm7, Tmem222, Uqcc4, Slc5a3, Ifnar2, Ccdc127, Tnfrsf21, Mbp, Gpatch11, Rrm2b, Smpd4, Gdpd1, Cnst, Kdelr1, Saxo6, Airim, Exog, Erp44, Gtsf1, Stim1, Gm5475, Clint1
